# esophageal cancer cell line

Organism: Homo sapiens
Source: Harmonizome dataset TISSUES Text-mining Tissue Protein Expression Evidence Scores
Set type: tissue
Association: protein-tissue associations from automated text-mining of biomedical literature
Measurement: association by text-mining

Genes (348):
NAA10, SLC44A3, SPINK7, VPS35L, DELEC1, TNRC6C, CFAP251, RGS22, AFAP1, TP53, NOX5, EGFR, FBXL19, CCND1, YES1, CCDC110, LDOC1, MDC1, CASP3, PLCE1, RBM38, PTGS2, RASSF10, RARB, HABP4,
AKT1, HOOK2, CDH1, HNF4A, PTPN21, ERBB2, SKP1, KRT4, CDKN2A, CDX2, CCNL2, BTG1, SHROOM2, BNC2, MIR21, DCAF1, WNT9B, CENPF, FHIT, BIRC5, CHFR, ADAMTS16, KDM4C, SUSD2, FNBP1,
FRAT2, GML, HOXA13, TENM2, MMP21, ANXA5, RBBP6, PDE4DIP, KIF22, CCNB1, BECN1, HELZ, HOXC5, PRDX1, WNT3, NRDC, NKD2, HDAC10, GRB7, LYPD3, DGCR8, DROSHA, KDM4B, KRT6B, BAX,
GPX7, LTBP4, TFPI2, SPRR3, WNT10A, WNT7B, FRAT1, RASSF1, CDKN1A, MIR185, CDH13, ARHGAP5, GADD45B, HOXC9, GADD45A, EPC2, RRM1, CAPNS1, SCGB3A1, CTHRC1, MTUS1, MAPK1, AURKA, WNT2, CBR3,
FRK, WNT8A, ONECUT3, MCM6, HOXC4, STAT3, RAD51, SIAE, MIR25, SFN, HNRNPL, OSR2, SURF1, STC2, MYC, DOCK8, FSCN3, CDKN1B, PEBP1, CDK6, TMEFF2, SMAD3, FSCN2, SRSF1, IGFBP3,
SOX17, RALB, HOXB9, GCAT, ATP5F1B, CYBRD1, C1QBP, NOTCH1, GPR39, CLPP, MIR27B, MIRLET7C, ADAMTS9, TTN, AXL, WNT8B, CTAG2, CLDN6, DNMT1, HRAS, CASP9, UPRT, PTGER4, CAPN10, CDC5L,
AKAP12, H2AX, FZD5, WNT5B, MMP26, RUNX3, HOXC6, MIR192, XAF1, PTK6, HOXD10, INHBA, FOXH1, MIR10B, MTOR, OPN3, ABCC5, GAST, HMX2, IVL, S1PR5, LAMC2, HOXC8, MIRLET7B, NDN,
SOX18, FTCD, IGHV3-30, FZD7, ASCL2, ATG5, BMP6, LEP, VEGFC, FGF6, GSK3B, MDM2, SCGB1D1, GATA5, JUN, TDG, CCN4, GJB2, ETV1, PINX1, FABP5, ZIC2, HDGF, TYMS, LATS2,
PSMB10, MAGEC1, JAK2, DSC2, NCSTN, WNT6, GADD45G, S100A4, PCCA, FSCN1, DICER1, PTPN1, VEGFA, TFRC, HOXA2, EPCAM, PDPK1, SMARCD2, PIK3CA, C19orf48P, IGF1R, SYNE1, TYRO3, TIMP3, PARP1,
WNT2B, KLF4, PPARG, PTEN, LEPR, CXCL3, HSPA8, CAV1, MSH3, DECR1, CCND2, CIAO1, FLOT1, MTA1, PDGFRL, BCL2, RET, MT3, RNGTT, SOD2, ME3, ADO, ARF1, FBXO32, ATP12A,
ATP4A, CCNA1, SFRP2, PDCD4, MAP1LC3B, ANO1, TNFRSF12A, SIX1, YY1, AURKB, RIPK1, ERCC1, SPHK1, NCR1, CDK1, CMKLR1, SMAD4, RARRES2, CDK2, MAPK3, ZEB2, MECOM, KLF10, PCLAF, HBD,
FGF7, KRAS, LAP3, CXCL2, FGFR2, ID4, FGF8, CSN2, TOP2A, DDIT3, HBB, NR1H4, S1PR3, DSC3, FASLG, FBN2, BEST1, S1PR2, CUL1, GPX2, CD24, THBS2, ALDH1A1, RELN, DMBT1,
FGF2, ATP2A1, RELA, TCL1A, PPP1R1B, MMP7, SREBF1, PTGDR, GSTM2, ATOH1, KRT5, ERBB3, CYP2C9, CCL20, TBX1, HPGDS, SP1, RNF8, GSTA4, ETV4, MCM7, FGFR1, LGR5, PRSS3, FOS,
PCK2, TNFRSF18, ATM, GZMA, KLRK1, S1PR1, KRT14, PCK1, CXCL9, ADIPOR2, SLC11A2, CDH2, MUC4, ITGA4, ATF3, ADORA2A, RALA, XIAP, KRT8, ADIPOR1, FBP1, RAC3, NOTCH3
